# PMC8136287-Data Sheet 2.xlsx-Sheet 1-DM1 Frontal Cortex Data DMPK

Organism: Homo sapiens
Source: Enrichr library Rummagene kinases
Set type: gene sets mined from supplementary tables of open-access papers
Resource: https://rummagene.com/

Genes (70):
ADD3, DCLK2, GIT2, LRCH3, HP1BP3, SLIT2, MACROH2A1, SH3PXD2A, SGIP1, MTMR1, MGRN1, MBNL1, CACNA1A, TPM1, ARHGEF12, CAPZB, TSPOAP1, PLEKHM2, CLSTN1, SLAIN2, DCTN4, RNF130, PITPNM2, CASK, CACNA1D,
SORBS2, PRUNE2, PLOD2, LRRFIP2, PLA2G6, ITGA6, MPZL1, KIFC3, PTPRM, MBNL2, PTPRZ1, PPHLN1, CLASP1, PPP1R12A, MAPT, PPFIBP1, NUMA1, PITPNC1, CSNK1D, VCAN, ADD1, FLNA, MAP4K4, NAV2, ARHGEF10L,
GOLGA2, CLTA, TEAD1, ZDHHC16, SYNJ2, FN1, PLPP1, CLASP2, MAPRE3, PDLIM7, ANKRD26, SORBS1, EXOC1, ADAM15, DMD, BBX, ANK2, PALM, KIDINS220, MPDZ

Study: PMC8136287
